Compound: PD180756
Species: Homo sapiens
Database: Probes & Drugs

Targets (13):
- ALDH1A1 (aldehyde dehydrogenase 1 family member A1): biochemical pActivity 4.4
- ALOX15 (arachidonate 15-lipoxygenase): biochemical pActivity 4.9
- AMPC: biochemical pActivity 6.2
- DRD2 (dopamine receptor D2): cellular pActivity 6.7
- HSD17B10 (hydroxysteroid 17-beta dehydrogenase 10): biochemical pActivity 4.4
- HTR1A (5-hydroxytryptamine receptor 1A): biochemical pActivity 6.78
- HTR1B (5-hydroxytryptamine receptor 1B): biochemical pActivity 8.43
- HTR2A (5-hydroxytryptamine receptor 2A): biochemical pActivity 6.69
- HTR2B (5-hydroxytryptamine receptor 2B): biochemical pActivity 6.69
- HTR2C (5-hydroxytryptamine receptor 2C): biochemical pActivity 6.69
- KDM4E (lysine demethylase 4E): biochemical pActivity 4.6
- MAPT (microtubule associated protein tau): biochemical pActivity 4.5
- SLC6A4 (solute carrier family 6 member 4): biochemical pActivity 8.22
